Organism: Mus musculus
Source: UniBind robust binding sites (part 2 of 5)
Method: ChIP-seq peaks with a well-placed motif match, within 1000 bases of a transcription start site; from most of the collection's experiments

Genes with a site, most supported first, continued:
ENSMUSG00000110148, Lsm1, Bag4, Gsr, ENSMUSG00000110015, Tmem192, Gm45242, Ndufa13, Yjefn3, Il12rb1, Abhd8, Inpp4b, Elmod2, Scoc, Mir27a, Mir24-2, Mir23a, Gm26532, Mir3074-2, Or7c19, Rrad, Ciao2b, ENSMUSG00000064494, Carmil2, Edc4,
Gabarapl2, Gm18709, Fam76b, Fdx2, Gm49373, Vps26b, Ncapd3, 4930517E14Rik, Chek1, Msantd2, Rps25, Trappc4, Cox5a, Smad3, Rfx7, 4930509E16Rik, Slc17a5, Ube3d, Pccb, Topbp1, Dcaf1, Mapkapk3, Ip6k2, Ccr4, Fyco1,
Cul4b, Ftx, Cstf2, Rb1cc1, ENSMUSG00000090031, Rrs1, Tram1, Uggt1, Mrps9, Stradb, Trak2, Ttll4, Mff, ENSMUSG00000097564, Mterf4, Gm28535, Thap4, Bcl2, Rnu4atac, ENSMUSG00000107722, Ddx18, Ikbke, Mdm4, Gm29257, Btg2,
Rabif, Cdc73, Gm9530, Acbd6, Rasal2, 4930523C07Rik, ENSMUSG00000104111, Scyl3, Ifi211, Or10aa1, Cox20, ENSMUSG00000086350, H3f3a, H3f3aos, ENSMUSG00000097416, Hsd11b1, Esr1, Katna1, B230208H11Rik, Gm48189, Sgk1, Hddc2, Asf1a, Mcm9, Eif4ebp2,
Srgn, Herc4, Tpgs1, Rps15, Klf16, Mknk2, S1pr4, Uqcc6, Ndufa12, Ppp1r12a, Zdhhc17, Rab21, ENSMUSG00000112301, Nup107, Gm36208, Mirlet7i, ENSMUSG00000112237, B4galnt1, Rbms2, Apon, Pym1, Nf2, Ddx56, Tbrg4, Slc1a4,
Stk10, Rack1, Tgtp2, Or2v1, Mgat1, Sqstm1, Gm26542, ENSMUSG00000093006, Map2k3, Adora2b, Trpv2, Pfn1, Xaf1, Haspin, Vps53, Gosr1, Nsrp1, Mir423, Ssh2, Traf4, Bltp2, Ift20, Tnfaip1, Rhot1, ENSMUSG00000064856,
Msi2, C030037D09Rik, Pctp, Mbtd1, Hoxb4, Pgap3, ENSMUSG00000086163, ENSMUSG00000087265, Psmc3ip, Rundc1, Gm27029, Ptges3l, Rpl27, Ubtf, Plekhm1, Prr29, 1810010H24Rik, ENSMUSG00000085072, Ubald2, Septin9, Birc5, ENSMUSG00000043993, Taf1b, Rrm2, Ccdc71l,
Gm24922, 9130015A21Rik, 9330151L19Rik, Gm49383, Arid4a, 3110056K07Rik, Jkamp, L3hypdh, Mnat1, Atp6v1d, Eif2s1, ENSMUSG00000112545, S2bpcox16, Synj2bp, Gm17191, ENSMUSG00000091947, Ift43, Gm47196, Ccdc88c, Ddx24, Brf1, Pfkp, Gm48017, Gm18131, H4c11,
H2bc9, Fars2, Lyrm4, Smim13, ENSMUSG00000097375, Il9, Tut7, ENSMUSG00000114354, Fancc, Gm47387, Zfp87, Gm26965, Zfp493, Ell2, Gm8288, Mef2c, Tmem167, Xrcc4, Dhfr, Aggf1, Gcnt4, Kctd6, ENSMUSG00000114937, Mrps16, Tkt,
Dph3, Wdfy4, Ap5m1, Exoc5, Parp2, Rpph1, Gm26328, Traj38, Traj37, Dad1, Abhd4, Dhrs1, Nop9, Cab39l, Setdb2, Spata13, Gm18146, Kif13b, Clu, Pnma2, Ppp3cc, Gm4606, Sugt1, Pibf1, Dis3,
Tgds, Rimoc1, Gm2093, Rpl37, Nup155, Stk3, Rnf19a, Zfp706, Gm26766, Rims2, Angpt1, ENSMUSG00000097805, Tyw2, Tmem71, St3gal1, Mafa, Hgh1, Slc39a4, Ppp1r16a, Commd5, Il2rb, Tomm22, Cpne8, Ddn, Lmbr1l,
Tuba1c, Pcbp2, Rmi2, Ube2v2, Slc25a1, Rtn4r, B3gnt5, Eif4g1, Lsg1, ENSMUSG00000116946, Iqcg, Rpl35a, Parp9, Dtx3l, Gm49662, Hcls1, Cldnd1, Son, Cryzl1, Tmem242, Prkn, Pacrg, Mrpl18, Tcp1, Zfp943,
Zfp942, Zfp40, Luc7l, Pglyrp2, B3galt4, Msh5, Abcf1, ENSMUSG00000092289, Pex6, Cnpy3, Mdfi, Ubxn6, Fer, A930002H24Rik, Tgif1, Ypel5, Yipf4, Rnf125, Epb41l4aos, Gm23639, ENSMUSG00000065145, Gm50283, Grpel2, 1500015A07Rik, Mppe1,
Smad7, Ark2n, ENSMUSG00000056682, ENSMUSG00000118012, Zfp407, Cfl1, Map3k11, Pcnx3, Gm50315, Scyl1, Vps51, Rtn3, Lgals12, Slc3a2, Cd6, Ms4a4b, Gcnt1, Smc5, Kif11, Got1, Oga, Mir8090, ENSMUSG00000092966, Itprip, 4833407H14Rik,
Gfra1, Nudt5, Cdc123, ENSMUSG00000118578, Pfkfb3, Arrdc1, Zmynd19, Dph7, Ndor1, Tmem203, Man1b1, Fut7, Mrps2, Gtf3c5, Ddx31, Gtf3c4, Set, Prrc2b, Slc25a25, Tor2a, Ggta1, Rbm43, Arl6ip6, Prpf40a, ENSMUSG00000053472,
Cd302, Dcaf17, Mettl8, Sp3, Nckap1, Calcrl, Serping1, Mtch2, Scg5, Pak6, Knstrn, Chst14, Nusap1, Oip5, Galk2, Kcnip3, Polr1b, Idh3b, Kat14, Pet117, Smim26, Xrn2, Cst3, Fam110a, H13,
Pxmp4, Uqcc1, Cnbd2, Scand1, Samhd1, Lbp, Sys1, Pcif1, Stau1, Zfp64, Ppp1r3d, Fam217b, Dido1, Zfp704, ENSMUSG00000082766, Tnik, Afg2a, Nudt6, ENSMUSG00000106441, Aadacl2fm3, Mbnl1, Prcc, Efna1, Psmb4, Setdb1,
Arnt, Otud7b, Pias3, Gm5544, Slc16a1, Agl, Gm42928, Tifa, Gm19708, Eif4e, Mir1956, Bcl10, Gm24016, Rps20, Tmem64, Smim8, Rigi, B4galt1, Ube2r2, Fbxo10, Nr4a3, Zfp189, Mrpl50, Slc44a1, Hsdl2,
Tle1, C630043F03Rik, Klhl9, Gm26566, Mysm1, ENSMUSG00000086251, Gm12746, Tmem59, Tceanc2, Tut4, Cc2d1b, Gm12743, Atpaf1, Dmap1, Ybx1, Gm37817, Ppcs, Zmynd12, Foxj3, Dnali1, Snip1, Stk40, Ago1, Pef1, Snora16a,
ENSMUSG00000105911, Pigv, Arid1a, Tmem51, Tmem51os1, Aurkaip1, Ube2j2, Gm25982, Crot, ENSMUSG00000099209, Gm37153, Rheb, Insig1, Il6, Yes1, Pisd, Nicol1, Sh3bp2, Acox3, Med28, ENSMUSG00000029089, Tbc1d19, Klf3, Rbm47, Scarb2,
Gpat3, ENSMUSG00000087611, Gm26872, Ephx4, Gm42902, Sart3, Iscu, Kctd10, Ube3b, ENSMUSG00000094377, ENSMUSG00000096243, Rab35, 1110006O24Rik, Gm43637, Camkk2, Gm43684, Clip1, Gm42651, Arl6ip4, Fis1, Plod3, Znhit1, Sun1, Tmem184a, Psmg3,
Gm26938, Tnrc18, Pomp, Gm15409, ENSMUSG00000108207, ENSMUSG00000106734, Pon2, Sdhaf3, Gm26774, Smim30, 1110019D14Rik, Ubn2, Hipk2, Dennd11, Zfp398, Zfp212, Zfp746, Gimap7, Gm28053, Gars1, Hpgds, Serbp1, Rpia, Rmnd5a, Usp39,
Capg, Tet3, Timcc, Pcbp1, Tpra1, Uba3, Sumf1, Emc3, Fancd2, Mkrn2, Dcp1b, Zfp384, Gapdh, Tapbpl, ENSMUSG00000107946, Gm15987, ENSMUSG00000098359, Spx, Ccdc91, ENSMUSG00000072660, Vasp, Nectin2, Pvr, ENSMUSG00000090075, Zfp428,
B9d2, Pld3, 2310022A10Rik, Eid2b, Spred3, Zfp74, Gpi1, Ccne1, Scaf1, Nosip, Prrg2, Gm45713, Flt3l, Kcna7, Sphk2, Rpl18, Saal1, Ldha, Gm32633, Igf1r, Arpin, Pde8a, Picalm, Ankrd42, Gm37008,
Rps3, Snord15a, Pold3, Dcun1d3, Kctd13, Zfp747, Srcap, 1700008J07Rik, Zfp668, Zfp646, Prss36, Bag3, Tacc2, Cd151, Gm10575, Fbxo25, Gm16350, Gm10060, 6820431F20Rik, Plekha2, Casp3, Primpol, Wwc2, Hpf1, Atp13a1,
Zfp866, Ell, Use1, Zfp709, Klf2, Large1, 4921524J17Rik, 1700051O22Rik, Cnep1r1, Adcy7, Nudt21, Ogfod1, Gm45774, Thap11, Glg1, Zfp1, Gm37497, Tcf25, Agt, Cwf19l2, Mrpl4, Dpy19l1, Gm47772, Zfp202, 4930546K05Rik,
Arcn1, Mpzl2, Mir34b, Mir34c, Zc3h12c, Cul5, Gm16124, Sema7a, Pml, Myo9a, Senp8, Gm20275, 4933433G08Rik, Clpx, Rps27l, Bnip2, Gm28731, Gm47233, Atosa, Lrrc1, ENSMUSG00000099094, Gm34829, Syncrip, Gk5, Rasa2,
Klhdc8b, Smarcc1, Kif9, Klhl18, ENSMUSG00000111398, Plcd1, Gm47128, Cxcr6, Plp2, Praf2, 1810030O07Rik, 5730405O15Rik, Mcts1, Stag2, Gm37564, Zdhhc15, Atp7a, Brwd3, 2810403D21Rik, Mybl1, Rpl7, Mcm3, Dst, Sema4c, ENSMUSG00000087589,
Mgat4a, Eif5b, Txndc9, Ormdl1, Pms1, Gm28778, 1700066M21Rik, 4930558J18Rik, Aox1, Bmpr2, Eef1b2, Ndufs1, Klf7, Gm28100, Gm37152, Usp40, Ilkap, Cops9, Atg4b, Macir, Slc35f5, Cxcr4, Rassf5, Syt2, Ptprv,
Nav1, Kif21b, Gm15850, Gm24086, ENSMUSG00000097448, Gm37632, Aspm, Gm25663, Rgs1, ENSMUSG00000079138, Tor1aip1, Fam20b, Selp, Dusp12, Gm26620, Alyref2, ENSMUSG00000094668, Cd244a, Slamf8, Ifi206, Ifi214, Batf3, Atf3, Lpgat1, A130010J15Rik,
Traf3ip3, ENSMUSG00000019865, Vta1, Gm48546, ENSMUSG00000111227, Gm26564, Amd1, Cep85l, Gm47641, Ccdc138, Septin10, Sowahc, Prf1, Gm7530, Bcr, Syde1, ENSMUSG00000112021, ENSMUSG00000095615, Atp5f1d, Mbd3, Ap3d1, Lmnb2, ENSMUSG00000053603, Tdg, Gm32468,
E2f7, Glipr1, Zfc3h1, Rap1b, Sros1, Dtx3, Ddit3, ENSMUSG00000092384, LOC139637967, Lrp1, Zbtb39, Smarcc2, Myl6, Myl6b, Ormdl2, Sarnp, Pik3ip1, Gm12592, Lif, Urgcp, Polm, Ikzf1, ENSMUSG00000085652, Fignl1, Fbxo48,
Eldr, Mtif2, Sptbn1, Acyp2, Gm12148, Itk, Gm25296, Maml1, Gm12205, ENSMUSG00000086395, Septin8, Slc36a3os, Top3a, Map2k3os, Grap, Aurkb, Polr2a, Srr, Smg6, Pipox, Supt6, Sdf2, Psmd11, ENSMUSG00000083161, Slfnlnc,
Taf15, Bcas3, Vmp1, Ptrh2, Cox11, Stxbp4, Zfp652, Skap1, ENSMUSG00000075586, Wipf2, Spata32, LOC115487808, Limd2, ENSMUSG00000075480, Gna13, 4732490B19Rik, Cdc42ep4, Trim65, Syngr2, Gm20708, Tbcd, Ncoa1, Nbas, Bcap29, ENSMUSG00000114166,
Psma6, Fbxo33, Dnaaf2, 9230116L04Rik, Erh, Slc39a9, Sipa1l1, Gm48242, Numb, Isca2, Npc2, Efcab11, Tdp1, Rin3, Golga5, Itpk1, Serpina10, Serpina3n, Glrx5, ENSMUSG00000088789, ENSMUSG00000113722, Psma2, Mrpl32, Rala, ENSMUSG00000113528,
Vps41, H2ac13, H2bc13, H2ac15, H2bc15, H1f5, H3c7, H2bc8, H2ac8, ENSMUSG00000104771, H2bc4, H2ac6, H2ac4, ENSMUSG00000106203, Gm22013, Sox4, Serpinb1a, Serpinb6b, Snrnp48, Gcnt2, Mylip, Rnf144b, Susd3, Sema4d, Gadd45g,
Ddx41, ENSMUSG00000114633, Macroh2a1, Smad5, ENSMUSG00000098328, ENSMUSG00000098614, ENSMUSG00000098732, Naa35, Gm47586, Zfp367, Gm47469, Erap1, Gm47851, Depdc1b, ENSMUSG00000090358, Ndufs4, Pelo, Gm10734, Nim1k, ENSMUSG00000114369, Oxsm, Ngly1, Usp54, ENSMUSG00000099966, Dusp13b,
Tasor, Ncoa4, Timm23, Parg, Homez, Ppp1r3e, Rabggta, Cpap, Dleu2, ENSMUSG00000097997, ENSMUSG00000098626, Rnaseh2b, Ccdc25, R3hcc1, Kbtbd7, Stk24, Ttc33, ENSMUSG00000087532, Il7r, Marchf6, Rad21, Mtbp, Mrpl13, ENSMUSG00000098308, ENSMUSG00000101132,
Mroh1, Nol12, Xpnpep3, St13, Serhl, Rtl6, Plxnb2, ENSMUSG00000116190, Ddx23, Larp4, ENSMUSG00000100084, Mir148b, Ubn1, Rsl1d1, 2610020C07Rik, Bfar, Pphln1-ps1, Ccdc116, Ydjc, Hira, Abcf3, Gm15760, Alg3, Eef1akmt4, Eef1ece2,
Gm16863, Gm15651, Fetub, Dlg1, Heg1, ENSMUSG00000086324, Gm10913, Csta3, Zbtb11, Pcnp, Nit2, Gabpa, Atp5pf, Ltn1, Gm49723, Setd4, Gm49953, Rsph3b, Gm49719, Ccr6, Zfp947, Zfp945, Rps2, Snora64, Snora78,
ENSMUSG00000090101, Ggnbp1, Bak1, Pde9a, 1110038B12Rik, Gm25744, ENSMUSG00000096022, Bag6, Prrc2a, Gm17705, Gm22589, Mrps18a, Gm5094, Kat2b, Uhrf1, Tnfsf9, Gm11110, Gpr108, Man2a1, Gm9320, Dpy30, Strn, Gm23125, Gemin6, ENSMUSG00000117375,
Prepl, Camkmt, Ttc7, 4833418N02Rik, Calm2, Foxn2, Svil, Kif5b, ENSMUSG00000117519, Gprasp3, Kctd1, Rmp24, ENSMUSG00000097363, Map3k2, Ercc3, Nrep, Gm10549, Srp19, Fam13b, Egr1, Hspa9, Ctnna1, Lrrtm2, Snora74a, Hars1,
Hars2, Gm50119, Acaa2, ENSMUSG00000088689, Gm23119, Atp5f1a, Haus1, Pitpnm1, Rbm14, Gm21992, Syvn1, Men1, Slc22a26, Gm25855, ENSMUSG00000108414, Eef1g, Slc15a3, ENSMUSG00000118027, Ccdc86, ENSMUSG00000099757, Lpxn, Vps13a, ENSMUSG00000046388, C730002L08Rik, Smarca2,
Cdc37l1, Ifit1, Ifit1bl2, Fgfbp3, Ubtd1, Ankrd2, Hps1, Gm16244, Dnmbp, Chuk, Zdhhc6, Vti1a, Eif3a, Fam107b, Prkcq, ENSMUSG00000102196, Gm13293, ENSMUSG00000081619, Pdss1, ENSMUSG00000069136, Il1rn, Ubac1, Gpsm1, Inpp5e, Agpat2,
Surf6, Coq4, Trub2, Gle1, ENSMUSG00000075416, ENSMUSG00000086603, Cers6, Scrn3, Cirsr, Wipf1, Gm13708, Atp5mc3, Mtx2, Timm10, Slc43a1, Trim44, Cstf3, Eif3m, Emc7, Ndufaf1, Sord, Spata5l1, Bloc1s6, Bloc1s6os, Dut,
ENSMUSG00000089480, Ap4e1, Vps16, Pced1a, Snx5, Mgme1, Zfp937, Pygb, Map1lc3a, Gm11454, Pkig, Cse1l, Snai1, Taf4, 4921531C22Rik, Gid8, Arfgap1, Pex2, ENSMUSG00000088004, Pde7a, Larp1b, Gm38200, Foxo1, Gm20750, Gfm1,
ENSMUSG00000102677, Gm35584, Ift80, Smc4, Tlr2, Tmem154, Gatb, ENSMUSG00000085527, Fcrl1, Mef2d, ENSMUSG00000093390, Adar, Hax1, Gm19710, Ltap1, Ubap2l, Gm53012, Gm43554, H3c15, Chd1l, Gm43075, Cd101, Ddx20, Dram2, Cept1,
Gnai3, Dbt, Gm42929, F3, Gm43823, Elovl6, Gm35986, Gar1, ENSMUSG00000104579, Lef1os1, Tet2, Gm42567, Metap1, Gm43724, Sh3glb1, Lrriq3, Fpgt, Nbn, Ripk2, Parail, Rmdn1, Ufl1, Zfp292, Nol6, Pigo,
ENSMUSG00000099252, Zcchc7, Dcaf10, Tmem38b, ENSMUSG00000085654, D630039A03Rik, E130308A19Rik, Gm12801, Pde4b, Nasp, ENSMUSG00000094405, Ctps1, Zfp69, Rragc, Gm12905, Sf3a3, Yrdc, 1110065P20Rik, Clspn, Zmym6, Zfp362, Khdrbs1, Ptp4a2, Gm23845, Rpa2,
Hmgn2, Pdik1l, Clic4, Rcan3, Lypla2, Zfp46, Dnajc16, Fbxo6, Pex14, Acot7, Gm13645, Cyp51, Steap4, ENSMUSG00000105068, Rsbn1l, Tyms, Ppp1cb, Gm43183, Tlr6, Tmem156, Rfc1, Gm26725, Atp8a1, Gm5108, Polr2b,
Noa1, Grsf1, Sdad1, Septin11, Gm43173, Mrpl1, Zfp326, Tfip11, Srrd, Hps4, Gltp, Srsf9, Wsb2, ENSMUSG00000104872, Kdm2b, Cdk2ap1, Ddx55, Sfswap, ENSMUSG00000104873, Chchd2, Tmem248, Gm6598, Mlxipl, Gm42731, Cox19,
Pdap1, Bud31, Zkscan14, Rnf6, ENSMUSG00000107387, Mdfic, Wasl, Zfp800, Atp6v1f, Tmem140, Luc7l2, ENSMUSG00000076477, Trbd1, Gimap9, Osbpl3, Znrf2, Gm42889, Retsat, Elmod3, Tgoln1, Gm44418, Cnbp, ENSMUSG00000107798, Xpc, Lsm3,
Suclg2, Hrh1, H1f8, Rad52, ENSMUSG00000097831, Il17ra, Necap1, 4930417O13Rik, Gm44190, Dusp16, Gm22792, Etfrf1, Dnai7, Bhlhe41, Stk38l, Sinhcaf, ENSMUSG00000085355, Rps9, Hspbp1, Zbtb45, Irf2bp1, Sympk, Foxa3, Six5, Ppp1r37,
Zfp235, Zfp574, Cxcl17, Cox6b1, Gm10640, Mir150, ENSMUSG00000110279, Dbp, Gm14377, Asb7, Lins1, Cib1, Gdpgp1, Ttll13, Ctsc, 2310010J17Rik, Crebzf, Tenm4, Gm44633, Ints4, ENSMUSG00000086477, Thap12, Trim30c, Rrp8, Ilk,
Eif3f, Ampd3, Syt17, Ubfd1, Ears2, Sgf29, 2510046G10Rik, Coro1a, Ppp4c, Zfp771, Zfp747l1, Fus, Trim72, Plekha1, ENSMUSG00000086108, Acadsb, Ikzf5, Fam53b, Pgghg, Cdhr5, Pnpla6, Xab2, Pet100, Tnfsf13b, Arhgef7,
Mrps31, Gm45453, Smim19, Slc20a2, Adam9, Dusp26, Rnf122, Cyp4v3, Zfp869, Armc6, Sugp2, Babam1, Bst2, Zfp617, Hsh2d, Prmt9, Anapc10, Abce1, ENSMUSG00000090584, Tecr, Gm45778, Mir8111, Best2, Slc9a5, Gfod2,
Utp4, Chtf8, Derpc, Zdhhc7, A130014A01Rik, Gse1, Snai3, Ccdc82, Fbxl12, Ubl5, Shfl, Usp2, Hyou1, ENSMUSG00000111088, Slc37a4, Ift46, Zpr1, Gm47957, ENSMUSG00000110867, Ireb2, Sin3a, Man2c1, Man2c1os, Myo5a, Cilk1,
ENSMUSG00000065037, C920006O11Rik, Eef1a1, Bcl2a1b, Gm29094, Gm37805, Atp1b3, Msl2, Acy1, Manf, ENSMUSG00000090207, Hemk1, Rbm5, Dalrd3, Wdr6, Elp6, Ptpn23, Setd2, Gm47136, Gpkow, Gripap1, Otud5, Bcor, Amer1, Snx12,
Il2rg, ENSMUSG00000092463, Pbdc1, Mir361, Nxf2, Mbtps2, Piga, Hccs, Gm7568, Tmem70, Smap1, Rab23, Cox5b, Tbc1d8, 1700066B17Rik, AI597479, Tgfbrap1, Akap19, Osgepl1, Gm37863, Mob4, Boll, Fam117b, ENSMUSG00000085965, Gm37198,
ENSMUSG00000098850, Gm28981, ENSMUSG00000093843, Gm29358, Mir8096, Itm2c, Gm19582, Septin2, Hdlbp, Sept2, Fam174a, Gin1, Ppip5k2, Tsn, Actr3, Mgat5, Atp2b4, Ptpn7, Elf3, ENSMUSG00000104509, Zfp281, Platr23, Gm5833, Cfh, Rgs2,
Ivns1abp, ENSMUSG00000100954, ENSMUSG00000049881, Gm22489, 1700029M03Rik, Gm37469, Tada1, Gm37982, Mgst3, Fcrlb, ENSMUSG00000091993, Igsf8, Gm26801, Parp1, Enah, Bpnt1, Ints7, Dtl, ENSMUSG00000094131, Utp25, Mthfd1l, Mtrf1l, Cnksr3, Nup43, Gm24726,
Gm48614, Fuca2, ENSMUSG00000110958, Hbs1l, Med23, Arhgap18, Echdc1, ENSMUSG00000110830, Ncoa7, Gtf3c6, ENSMUSG00000065870, Snord3a, ENSMUSG00000090708, Snx3, Crybg1, Gm48065, ENSMUSG00000112766, Fam184a, Dnajb12, Gm48353, Dna2, 1110002J07Rik, Gm26576, Gstt1, Slx9,
2310011J03Rik, Rexo1, Slc39a3, Gipc3, Ncln, Ric8b, Cry1, Rtcb, Syn3, Washc3, Gm47591, Cfap54, Cdk17, Ntn4, Gm33377, Gm19005, Tph2, Cpm, Tspan31, A730063M14Rik, Naca, Gls2, Il23a, Cs, Mir8105,
Rpl41, Cdk2, Xbp1, Ube2d-ps, Aftph, Wdpcp, Mdh1, Ahsa2, 1700030C12Rik, Gm47279, Ppp4r3b, ENSMUSG00000086725, Mpg, Mapk9, Hnrnph1, N4bp3, Ppp2ca, Vdac1, ENSMUSG00000082380, Cdc42se2, Rai1, Smcr8, Dhrs7b, Aldh3a2, Pigl,
Snord49b, Snord49a, 2410006H16Rik, Mir744, Ctc1, Vamp2, Per1, Wrap53, 2810408A11Rik, Pelp1, Med11, Tsr1, Hic1, ENSMUSG00000106179, Myo1c, Rph3al, Aldoc, Atad5, 5530401A14Rik, ENSMUSG00000081828, Slfn1, Pex12, Ddx52, Myo19, Pigw,
Gm11489, Mrps23, Prr15l, Mrpl10, Lrrc46, Npepps, Gm11592, Snora21, Rpl23, Rpl19, Med1, Ormdl3, Igfbp4, Smarce1, Wnk4, Becn1, Psme3, Dhx8, Lsm12, Gpatch8, Kansl1, Tcam1, Tex2, ENSMUSG00000099630, Gm11696,
ENSMUSG00000086733, Fam20a, Gm11674, Cdr2l, Gm11738, Cant1, Cbx4, Gaa, 0610009L18Rik, Dus1l, Metrnl, Rab10, Pomc, Pum2, Gm36495, ENSMUSG00000113669, Cmpk2, Sntg2, Ahr, Gm48236, Etv1, Scfd1, Gm10465, Mipol1, Prps1l3,
Foxa1, Gemin2, Trappc6b, Mgat2, Rpl36al, Sos2, Daam1, Ppp2r5e, Fntb, Gphn, Gm48226, Pigh, Gm47766, Susd6, Srsf5, ENSMUSG00000112880, Slirp, ENSMUSG00000079036, Galc, Gm26839, Nrde2, D130020L05Rik, Serpina11, Serpina3g, Papola,
Gm16084, Ppp2r5c, Gm19605, Ankrd9, Eif5, Inf2, Ighv8-7, Gng4, Pgbd1, ENSMUSG00000085788, Zkscan8, H3c10, ENSMUSG00000105014, H2bc11, H2ac11, ENSMUSG00000105433, H3c2, Mrs2, Wrnip1, Gm47065, ENSMUSG00000114708, Tmem14c, Ranbp9, ENSMUSG00000112983, Gm33195,
ENSMUSG00000089211, 5033430I15Rik, Atxn1, Zfp346, ENSMUSG00000102282, Zfp369, Zfp748, 9430065F17Rik, Zfp729b, Rfesd, Nr2f1os, Zcchc9, Fam151b, Scamp1, Rps18-ps4, Fcho2, Gm35215, Ptcd2, Mrps27, Gtf2h2, Gm47533, ENSMUSG00000042590, Dimt1, Kif2a, Elovl7,
Zbtb35, Pxk, Rtraf, Saysd1, Kat6b, ENSMUSG00000084940, Zcchc24, Dennd6a, Sfmbt1, Itih4, Nek4, Oxnad1, ENSMUSG00000114985, Hnrnpc, Trav11n, Oxa1l, Haus4, Ajuba, Zmym2, Micu2, ENSMUSG00000097303, Defb42, Extl3, Pbk, Ptk2b,
Rcbtb2, Lrrc63, Lcp1, Cog3, Gtf2f2, Gpalpp1, Nufip1, Gm30246, Ccdc122, Lacc1, Dgkh, Wbp4, Elf1, Diaph3, Tdrd3, Commd6, Gm34589, Gpr183, Selenop, Card6, Prkaa1, ENSMUSG00000115116, Nipbl, Lmbrd2, Skp2,
Golph3, 1810049J17Rik, Myo10, Marchf11, Dap, Spag1, Gm49262, Ywhaz, Gm15941, Gm8705, Slc25a32, Dcaf13, Ebag9, Enpp2, Ntaq1, Top1mt, Gsdmd, Gm36245, Eif3d, Pvalb, H1f0, Gm49544, Eif3l, Pla2g6, Mrtfa,
Rangap1, Srebf2, Ttll12, Siral2, Cerk, Tbc1d22a, Rabl2, Alg10, Mir7648, Gxylt1, Kansl2, Cacnb3, Prph, Dnajc22, Pou6f1, Gm49492, Galnt6, Zfp740, Naa60, Gm20695, Coro7, Ubald1, Glyr1, Dexi, Tnp2,
Prm1, Snn, Parn, Top3b, Ppil2, ENSMUSG00000096434, Rimbp3, Mrpl40, Psmd2, ENSMUSG00000087605, Senp5, Pcyt1a, Tnk2, Rubcn, Fyttd1, Itgb5, Kpna1, Gsk3b, Timmdc1, Igsf11, Gap43, Atp6v1a, Bbx, Riox2, Gm2349,
Cct8, B130034C11Rik, Bach1, Mis18a, Cfap298, ENSMUSG00000116607, ENSMUSG00000116782, Rcan1, Dop1b, Get1, B230307C23Rik, ENSMUSG00000097874, ENSMUSG00000023795, Gm21926, Scaf8, Snx9, Dynlt1b, Sod2, Pdcd2, Prdm9, Gm50433, Cldn9, Srrm2, Traf7, Snord60,
Rab26os, Ciao3, Antkmt, Wdr90, Atp6v0e, Lemd2, Ilrun, Snrpc, ENSMUSG00000117007, Zfand3, Gm50019, Glo1, Abcg1, ENSMUSG00000118295, Cyp4f13, Adamts10, Rps18, Vps52, Ehmt2, Vars1, Clic1, Tnf, Tubb5, Rpp21, ENSMUSG00000073394,
Cdc5l, B230354K17Rik, Aars2, Gm25008, Gm49805, Gtpbp2, Pot1b, Rpl36, Rfx2, Vav1, Ppp4r1, ENSMUSG00000097282, ENSMUSG00000097154, Xdh, Memo1, Srsf7, Ttc39d, Mta3, ENSMUSG00000117361, Msh2, Arhgap12, Wac, ENSMUSG00000117505, Rock1, Ss18,
Trappc8, Galnt1, C330008A17Rik, Cd14, Pcdh1, ENSMUSG00000089983, Nr3c1, Lars1, Gm5095, Gm19519, Adrb2, Gm9949, Fbxo38, Spink10, Ptpn2, Smad4, Gm20544, Gm10524, Tbc1d10c, Ppp1ca, Gm50251, Gm50230, Ssh3, Ccdc85b, Ap5b1,
Znhit2, Otub1, Cox8a, Gm25894, Ganab, B3gat3, Fads2, Cd5, Apba1, Ak3, Pten, Mir107, Exoc6, Sorbs1, Lcor, R3hcc1l, ENSMUSG00000117796, Sfxn3, Slc68a1, Gsto2, Fhip2a, B230217O12Rik, ENSMUSG00000043623, Fam204a, Sephs1,
Rbm17, Stam, Stamos, Mir7655, Dnajc1, Sapcd2, Bmyc, Cfap77, ENSMUSG00000088348, Pkn3, Zer1, Tor1b, Sh2d3c, Mapkap1, Zbtb6, Zeb2, Rnd3, Stam2, Baz2b, Gm13565, Gm37159, Atf2, Prkra, Nup35, Selenoh,
Kbtbd4, Ndufs3, Cry2, Gm13905, Lpcat4, Fam98b, Vps18, Gm28042, ENSMUSG00000087458, Jmjd7, Ccndbp1, Tubgcp4, Zscan29, Hypk, Serinc4, Mfap1b, Shf, Usp50, Sppl2a, Gm14010, Zc3h8, Slc20a1, Snrpb, Lamr1-ps1, Cds2,
Mkks, Slx4ip, Gm56450, Dtd1, Zfp120, Ahcy, Acss2, Epb41l1, Snhg17, Dhx35, Zhx3, Stk4, Gm14302, Gm20458, Wfdc11, Gnas, Atp5f1e, Rtel1, Dnajc5, Zfp512b, Polr3k, Il7, Gm16685, Tpd52, Ca2,
Cp, Fndc3b, Exosc9, Bltp1, Gm43820, Plk4, Abhd18, Slc7a11, Rab33b, Gm38160, ENSMUSG00000104166, Gm38132, Gm30173, Dclk1, ENSMUSG00000103905, ENSMUSG00000102595, Cd1d1, Iqgap3, Sema4a, Mex3a, Rit1, Adam15, Rab13, Rps27, Ilf2,
Snapin, S100a6, Psmd4, Cdc42se1, Mllt11, ENSMUSG00000097041, Pex11b, Gm42957, Trim33, Ptpn22, Phtf1, Phtf1os, Tafa3, Rhoc, ENSMUSG00000104835, Amigo1, Clcc1, Gm26358, Slc35a3, 4930455H04Rik, Tlcd4, Gm43011, Ank2, ENSMUSG00000088932, Mcoln2,
4930555A03Rik, Sdcbp, Rab2a, Rad54b, Ndufaf4, Aptx, ENSMUSG00000094959, ENSMUSG00000095871, Mir5123, Or13c7b, Exosc3, ENSMUSG00000085020, Ptpn3, Inip, Rraga, ENSMUSG00000054351, Junos, Pgm1, Sgip1, Usp24, Coa7, Nrdc, Bend5, Foxd2, Foxd2os,
Urod, Hectd3, ENSMUSG00000096280, Cdc20, Mtf1, Zmym1, Rbbp4, Zbtb8os, Rps6ka1, Gm13061, Pafah2, Eloa, Capzb, Akr7a5, Slc66a1, Zbtb17, Plekhm2, ENSMUSG00000078494, Ubiad1, Kcnab2, Nadk, Ssu72, Plekhn1, Cdk6, Sema3c,
Agbl5, Gm2420, Ctbp1, Slbp, ENSMUSG00000106834, Gm43457, Gm43456, Cpeb2, Gm43184, Gm43837, N4bp2, ENSMUSG00000106978, Cwh43, Usp46, Ankrd17, Gm9958, Cnot6l, Hnrnpd, Zfp951, Lrrc8c, Hfm1, Tmed5, Crybb3, Aym1, Gm17122,
Git2, 4930519G04Rik, Ddx54, Rita1, Naa25, Fam216a, Gpn3, Anapc5, Hcar2, Pitpnm2, Tyw1, Gtf2i, Lat2, Baz1b, Pop7, 9130604C24Rik, Ap5z1, Tecpr1, Gm43267, Pan3, Ubl3, ENSMUSG00000106899, Uspl1, Mm2pr, Hsph1,
ENSMUSG00000106674, Samd9l, St7, ENSMUSG00000098567, ENSMUSG00000098767, ENSMUSG00000098874, Snd1, Klhdc10, 2210408F21Rik, Gm1401, Wdr91, D630045J12Rik, Adck2, Mrps33, Ephb6, Cul1, ENSMUSG00000052241, Gm25283, Pdia4, Zfp775, Gimap6, Gm32479, E230016M11Rik, Thnsl2, Kcmf1,
ENSMUSG00000079511, Ccdc142, Mrpl53, ENSMUSG00000087578, Ino80b, Gm43890, Gmcl1, Gm44036, Nfu1, ENSMUSG00000108227, Tmem43, Chchd4, Nr2c2, Lrig1, Itpr1, ENSMUSG00000100219, Sec13, Tamm41, Raf1, ENSMUSG00000107994, Gm4651, Pex26, Rhno1, Lockd, Ddx47,
Wbp11, BC049715, Ipo8, 2610017A05Rik, Oscar, Tsen34, Mboat7, Rps5, Sae1, A930016O22Rik, Tomm40, Gm53033, Erf, Numbl, ENSMUSG00000084974, Zfp607a, Dyrk1b, Fbxo17, Mrps12, Sars2, Actn4, Ggn, Yif1b, ENSMUSG00000063623, Syne4,
Lsm14a, ENSMUSG00000108732, Zfp975, Nkg7, Zfp719, Mybpc2, Rps11, Ftl1, ENSMUSG00000110350, Sergef, Gm37613, Tjp1, 4833412C05Rik, Gm44686, Chd2, Mrps11, Mrpl46, ENSMUSG00000085080, Pcf11, Alg8, Clns1a, Rsf1os2, Gm33882, Rnf169, P2ry2,
ENSMUSG00000109171, Atg16l2, ENSMUSG00000110301, Rhog, Akip1, Nrip3, Sbf2, 1110004F10Rik, ENSMUSG00000087621, Mettl9, ENSMUSG00000053358, Prkcb, Gm44663, Arhgap17, Il27, Taok2, ENSMUSG00000064429, Zfp553, Prr14, Armc5, Zfp696, Chst15, Lhpp, Fuom, Or12j3,
Ifitm1, Hras, Lrrc56, Slc25a22, Pnpla2, Mrpl23, Map2k7, Gm49320, Shcbp1, ENSMUSG00000108941, ENSMUSG00000084783, Gm7600, Tubgcp3, 4931415C17Rik, Atp7b, Alg11, Ckap2, Gins4, Plpp5, Fnta, Wrn, Purg, Rbpms, Sorbs2, Neil3,
Vegfc, ENSMUSG00000110419, Sh3rf1, Tma16, Gmip, Tmem161a, Slc25a42, Kxd1, Ifi30, ENSMUSG00000110575, Mrpl34, Gtpbp3, Rab8a, Gm16091, Ap1m1, Hmgxb4, Arhgap10, ENSMUSG00000097882, Smarca5, G430095P16Rik, Siah1a, ENSMUSG00000074178, Nod2, Cyld, Chd9,
Polr2c, Gm31518, Cnot1, 4930513N10Rik, Nfatc3, Terf2, Mir7075, Cyb5b, Hp, Dhodh, Atxn1l, Vac14, Mon1b, Gm45747, Rab4a, Ntpcr, Coa6, Gm45805, Gm31718, Tomm20, Sesn3, Izumo1r, Pde4a, AB124611, Scn3b,
Nlrx1, Cenatac, Gm48720, Cep164, Pafah1b2, Il18, Alg9, Sik2, Fbxo22, Gm47175, Ulk3, Ubl7, Bbs4, Lrrc49, Pclaf, BC050972, Ccpg1, Pierce2, Gm27186, Gnb5, 4930554C24Rik, Tent5a, Gm22830, 4930524O08Rik, Copb2,
ENSMUSG00000051074, Rpl29, Ifrd2, Gm16343, ENSMUSG00000102324, Apeh, Ccdc71, Map4, Scap, Vill, Xylb, Gm34425, Trak1, Gm17020, Usp27x, Gm14379, Ftsj1, Mid1ip1, Gm23628, Cdk16, Ndufa1, Rnf113a1, Elf4, Hprt1, F9,
Cd99l2, Ikbkg, F8, Fundc2, ENSMUSG00000088278, Prkx, Msn, 5530601H04Rik, Tceal9, Morf4l2, Rps6ka3, Tmsb4x, Mrpl15, Pcmtd1, Vcpip1, Gm39590, Sgk3, Slco5a1, Tram2, Gm28287, Cnnm3, Inpp4a, Rpl31, Poglut2, Bivm,
Inpp1, Ankrd44, Abi2, Plekhm3, Bard1, Smarcal1, Tns1, Rufy4, Mir1928, Aamp, Pnkd, Ctdsp1, Rnf25, Stk36, A630095N17Rik, Dnpep, Acsl3, Utp14b, ENSMUSG00000104497, Mir5126, Gm37738, Trip12, Ugt1a6a, Gm38130, Gm28404,
Kdsr, Gm27184, Tmem185b, Tmem163, Il10, Eif2d, Rab29, Nuak2, Snrpe, Platr1, Arl8a, Rnpep, Csrp1, Ddx59, 9230116N13Rik, Gm26979, Rnf2, ENSMUSG00000103238, Rgs16, Glul, Teddm2, Mir8114, Mr1, Rabgap1l, Mir199a-2,
Dnm3os, Prrc2c, Mpzl1, Uhmk1, 4930500M09Rik, Gm6345, ENSMUSG00000099119, Ndufs2, Dedd, Vangl2, Pex19, Cfap45, Fh1, Sdccag8, Cep170, ENSMUSG00000101746, Adss2, Gm37033, Lin9, Wdr26, Trp53bp2, ENSMUSG00000073482, ENSMUSG00000097261, Pacc1, Rd3,
Lamb3, 4930598N05Rik, Gm37299, Ifngr1, Il20ra, Mtcl3, ENSMUSG00000056316, Trmt11, Nt5dc1, Smpd2, Ppil6, Gm47926, ENSMUSG00000075162, Lilrb4a, Supv3l1, 4930507D05Rik, Gm26479, Tfam, Cisd1, Ipmk, Gm867, Col6a2, Pwp2, Pdxk, Misp,
Gm15124, Gm15123, Cactin, Mir1191b, Zfp938, Gm4799, Washc4, Prdm4, Bpifc, Gnptab, Gm17745, Gm48126, Gm16155, Gm48427, ENSMUSG00000094249, Cep290, Tmtc3, Tmtc2, Gm15663, Osbpl8, Tbc1d15, Cnot2, Mdm2, Ifngas1, Dyrk2,
Lemd3, Xpot, Usp15, ENSMUSG00000099088, Gm4129, Ctdsp2, Avil, Tsfm, Mettl1, Kif5a, Arhgap9, Baz2a, Gdf11, Sfi1, Gm12735, Eif4enif1, Ewsr1, Rhbdd3, Dbnl, ENSMUSG00000084231, Ccm2, Hus1, Lgalsl, Gm12037, Fancl

Transcription factor: Stat3 (signal transducer and activator of transcription 3)
